Organism: Drosophila melanogaster
Source: Gene Ontology annotations
Aspect: cellular component
Evidence codes: IBA biological aspect of ancestor; IEA electronic annotation; ISS sequence or structural similarity

Genes annotated directly (7):
- mRpL48: is active in, IBA | located in, IEA
- mRpS29: located in, IEA
- mRpL20: is active in, IBA
- CG14817 (uncharacterized protein): is active in, IBA | located in, IEA
- mRpL47: located in, IEA
- mRpL51: located in, ISS PMID:11402041
- CG12848 (uncharacterized protein): located in, IEA

Further genes annotated to more specific terms (75):
- bonsai (bonsai)
- CG4882 (uncharacterized protein)
- CG6094 (uncharacterized protein)
- CRIF (CR6-interacting factor)
- mRpL1
- mRpL10
- mRpL11
- mRpL12
- mRpL13
- mRpL14
- mRpL15
- mRpL16
- mRpL17
- mRpL18
- mRpL19
- mRpL2
- mRpL21
- mRpL22
- mRpL23
- mRpL24
- mRpL27
- mRpL28
- mRpL3
- mRpL30
- mRpL32
- mRpL33
- mRpL34
- mRpL35
- mRpL36
- mRpL37
- mRpL38
- mRpL39
- mRpL4
- mRpL40
- mRpL41
- mRpL42
- mRpL43
- mRpL44
- mRpL45
- mRpL46
- mRpL49
- mRpL50
- mRpL52
- mRpL53
- mRpL54
- mRpL55
- mRpL9
- mRpS10
- mRpS11
- mRpS14
- mRpS16
- mRpS17
- mRpS18A
- mRpS18B
- mRpS18C
- mRpS2
- mRpS21
- mRpS22
- mRpS23
- mRpS24
- mRpS25
- mRpS26
- mRpS28
- mRpS30
- mRpS31
- mRpS33
- mRpS34
- mRpS35
- mRpS5
- mRpS6
- mRpS7
- mRpS9
- mt:lrRNA
- mt:srRNA
- tko (technical knockout)

GO term: mitochondrial ribosome
A ribosome found in the mitochondrion of a eukaryotic cell; contains a characteristic set of proteins distinct from those of cytosolic ribosomes.
Identifier: GO:0005761
Parent terms: is a organellar ribosome; part of mitochondrial matrix
Child terms with annotated genes: mitochondrial large ribosomal subunit (52); mitochondrial small ribosomal subunit (30)
